# CUL4B human tf ARCHS4 coexpression

Organism: Homo sapiens
Source: Enrichr library ARCHS4 TFs Coexp
Set type: genes whose expression correlates most with the named gene across public RNA-seq samples
Resource: http://amp.pharm.mssm.edu/archs4

Genes (299):
ERBIN, NT5E, CAVIN1, TWIST2, MYO1C, MYH9, CITED2, POLR2M, ACTN4, CKAP4, FLNA, CLTC, VDAC1, PIP5K1A, ASPH, DNAJC13, ROCK2, TRAM2, ZDHHC20, OSMR, UHMK1, HSD3B2, IL13RA1, LIMA1, TNPO1,
LOXL2, NUP205, AIDA, FAM199X, MORF4L2, AC090094.1, EIF4G1, PLPP3, MTPN, KIRREL1, KDELR3, FAM114A1, NONO, LMAN1, STAR, RASSF8, CDC50A, AP2B1, CTBS, SUPT3H, CYTH3, HSPG2, THBS1, HSD11B1, UBQLN1,
CTNNAL1, ITGAV, UAP1, SH3BP4, ANKRD50, PRPF8, UBA1, ASAP2, RTL9, TOMM70, MYOF, IPO7, HIF1A, GANAB, SEPTIN2, TRIP12, PTPN11, ANLN, MCFD2, LRPPRC, ACLY, PEX11B, USP25, CTNNA1, ITPRID2,
ADIPOR2, UBE3C, ANO6, SSR3, FBN1, LAMB1, COL5A2, FRMD6, HNRNPK, TWSG1, RAB23, PRNP, HECTD1, ECE1, CCND1, DDX3X, PDCD6IP, HEG1, GSPT1, KPNB1, ARCN1, NOTCH2, TAOK1, ABL1, FAM120A,
TIMP2, ZFAND5, FKBP10, SNX12, AFAP1, SP3, TM9SF3, USP53, ACO1, IQGAP1, SMURF2, PARP4, GNG12, PRKCA, CKAP5, YAP1, MRO, XPOT, RP13-395E19.4, NRP1, LOX, FGF2, UBA2, PKM, NCKAP1,
PSG5, ESYT2, DKK1, SEC61A1, VAMP3, EXT1, NTN4, HNRNPA3P11, SLC38A2, MAP4K4, CAV1, OXTR, CANX, RPSAP51, RCN1, MRC2, TOMM20, RALGAPB, IL6ST, CDC42BPB, SMARCE1P1, INHA, ANKRD13A, RAD23B, AMOTL1,
AF196972.3, PRKAA1, ST13, EIF4G2, USO1, GALNT2, COL1A2, GPX8, ACTN1, TPM4, CALU, PICALM, VCL, CLIC4, DSCAM, ANKRD52, KDELR2, CYP11A1, MKX, PLS3, HSP90B1, GALNT1, CLASP1, NAA50, FSTL1,
ALDH1L2, GFM2, MTOR, SERPINH1, TAB3, CAPRIN1, RP11-106D4.3, ZC3H11A, FN1, CDK16, KIF5B, BAG2, SLC39A7, PXDN, TPT1P11, CRIM1, CCN1, MAGT1, FAM168B, DHCR24, RP11-328C8.2, RECK, STRN, TJP1, AMOTL2,
GRAMD1B, FAT1, LASP1, EHD2, HDLBP, RYK, EIF2B5, ADAM9, DYNC1H1, MMP24, BLTP2, SCARB1, BPNT2, MGARP, EIF4B, SNX18, EXT2, IPO5, PLOD2, BIVM-ERCC5, COL12A1, PARVA, ADAMTS1, TTC4, ACSL4,
TMEM123, DDR2, UGGT1, BBS4, TSLIG3A, LAYN, PALM2AKAP2, RAPH1, NPEPPS, YES1, SACS, COL5A1, RP3-395C13.1, TMX3, STC2, ITGB1, AHCTF1, SEC24A, LAMC1, TRAM1, SCRN1, HUWE1, CRTAP, NDST1, SEPTIN10,
MAN2A1, POGLUT3, SNX7, EPRS1, MAML2, CHST3, DEK, CALD1, PDS5A, PHB1P6, ZNF664, ITGA5, FLNB, ARHGAP29, LAMB2, SPIRE1, FUBP3, ETF1, RP11-261B23.2, ATP2B4, NEK7, TEAD1, SMARCA1, ACTR2, VEGFC,
SENP3, PTPRG, SND1, OCRL, ELMO2, RAI14, CEMIP, UBP1, SMAD5, IARS2, CAPN2, GPD2, CCDC6, TXNRD1, TWF1, FERMT2, NUS1, ZFP91, APPL2, CNOT1, SYDE1, FZD6, DHX9, PHB1P15
